# hsa-miR-4536

Organism: Homo sapiens
Source: Harmonizome dataset TargetScan Predicted Nonconserved microRNA Targets
Set type: microRNA
Association: target gene-microRNA associations predicted using nonconserved miRNA seed sequences
Measurement: association by computational motif search

Genes (279):
CLDN1, TLCD4, DPH6, CYP26A1, ANKRD2, PARP1, RUFY2, TMPRSS4, SLC5A1, ZWILCH, ARL17A, LRBA, CXCL11, TUFM, MTMR2, COG1, OLFM4, PBOV1, ARSB, ABCB5, DNAJC16, EVI2A, TRIM45, PIWIL3, KRTAP3-3,
SLC9B2, DCSTAMP, COMMD2, CCDC126, LOC100507462, OR12D3, TUT7, TOM1L1, ZFAND1, FGD2, MPLKIP, USP49, PPP1R15B, HEMGN, CD3G, NMD3, ZNF277, AREL1, PARP16, NR1D2, RBBP9, GLUD2, PDZD7, SEC22B, PNMA3,
CYP4F3, SRRM1, RAPGEF2, MRPL53, C11orf91, CCL5, CASP8, SNRNP200, PRC1, PCTP, EFCAB13, ELAC1, STRN, RPS24, ARG1, NDRG3, PASD1, RUFY4, HYAL2, ANKRD49, RIOK2, ZNF746, UNC13D, SMIM3, LZTFL1,
POLI, DTD1, EIF3CL, PSMC2, EIF3C, ALS2, INTS6, ERI2, MRPL17, ZNF585A, BEAN1, PRR32, PEX5, REG4, CXADR, AMIGO2, FMNL2, CLSPN, KCNH1, STAT1, DNAJC5B, WDR55, CXCL16, CFAP57, ELOA,
COQ9, CD300LF, HPGDS, ZFHX2, G0S2, C9orf57, ADO, ERV3-1, B4GALT5, STIL, SUPT3H, WNT2B, HNRNPDL, GALNT16, LYPD6, PTPRK, LOC100130451, GALNT12, SPAG1, LRP12, MUC6, CYP24A1, KLRG1, DNMT1, FAM20B,
ALX3, NAALADL1, STATH, TMCC1, SLC25A20, FUT9, TAS2R20, LY75-CD302, FAM216B, MS4A15, TAF8, SPACA9, LINC02694, RPP30, JAK3, TMEM169, ERCC4, RBMS3, CD302, MUC7, FLAD1, HSD17B11, GRIP1, TMBIM6, CDHR2,
FGD1, SF3B6, C1QTNF7, TNK1, ACTR1A, CYFIP2, NFAT5, TSEN34, RALA, MSRB3, CTSB, DGKE, SLCO1A2, WFDC13, CLASP2, SLC7A5, CIMAP3, CCNI2, ZNF75D, PTHLH, MCTP1, CAPN1, CAMK2D, ZCCHC9, SLC6A14,
PTDSS1, CCL22, HTN1, DPY19L4, POU2AF3, TTC3, DNAJB4, PHYHIPL, GRM4, HTN3, DDX52, SLC5A8, UBXN2B, SMAP1, SPIRE2, RHOBTB3, SLC35E1, MCM4, ZNF445, SHMT2, DOK7, LPCAT2, SFXN3, MON2, CAMKV,
AKAP5, BMS1, SNRNP48, CDC6, RAB3IP, SPATA16, ABCB8, PLXNA2, SLC25A12, SPRR2B, SPRR2D, HHLA2, MSL3, TK2, MAN2A1, COL23A1, GPX3, WDR81, MYOCD, DYNAP, LINGO4, KCNIP4, CFAP300, SERPINB7, COG3,
MTRF1L, CEP135, LRTOMT, AP1S3, PCGF6, TRIM59, NKTR, SAMTOR, GID8, SMCO3, CDC14A, PNP, KANSL1L, EMB, CLPTM1, ACKR4, TAOK1, C8orf34, RELT, NCOA5, INPP4A, ITGAD, RIPK1, PABIR2, PIK3IP1,
FKBP5, ZNF527, PHF8, PLEKHB1, ASB16, RHD, ATG12, INPP5A, CD40LG, ELF4, ADGRL3, TMEM98, C1GALT1, AKAP8, MYCT1, RRM2, DCTN5, TYW5, MCTP2, PTPN3, ONECUT1, USP42, MAP4K3, ESYT1, VPS54,
TMEM217, SPRR2A, CXCL9, TMCO4

Link: http://www.targetscan.org/cgi-bin/targetscan/vert_70/targetscan.cgi?mirg=hsa-miR-4536
